# Nodular Lymphocyte Predominant Hodgkin Lymphoma

Organism: Homo sapiens
Source: DisGeNET, all sources
Class: Neoplastic Process

Score 0.3 or more (13):
- TNFRSF8 (TNF receptor superfamily member 8)
- GATA3 (GATA binding protein 3)
- NFKBIA (NFKB inhibitor alpha)
- REL (REL proto-oncogene, NF-kB subunit)
- CFLAR (CASP8 and FADD like apoptosis regulator)
- CSF3 (colony stimulating factor 3)
- GSTP1 (glutathione S-transferase pi 1)
- IFNA2 (interferon alpha 2)
- PTPN1 (protein tyrosine phosphatase non-receptor type 1)
- PVT1 (Pvt1 oncogene)
- MTHFD2 (methylenetetrahydrofolate dehydrogenase (NADP+ dependent) 2, methenyltetrahydrofolate cyclohydrolase)
- UGT1A1 (UDP glucuronosyltransferase family 1 member A1)
- KLHDC8B (kelch domain containing 8B)

Score below 0.1, mostly text-mined (38):
- BCL6 (BCL6 transcription repressor)
- MS4A1 (membrane spanning 4-domains A1)
- KRT20 (keratin 20)
- MYC (MYC proto-oncogene, bHLH transcription factor)
- POU2F2 (POU class 2 homeobox 2)
- SLC22A2 (solute carrier family 22 member 2)
- CD274 (CD274 molecule)
- CCND1 (cyclin D1)
- CD58 (CD58 molecule)
- DUSP2 (dual specificity phosphatase 2)
- EPHB2 (EPH receptor B2)
- EZH2 (enhancer of zeste 2 polycomb repressive complex 2 subunit)
- FCGR2A (Fc gamma receptor IIa)
- FCGR2B (Fc gamma receptor IIb)
- ICAM1 (intercellular adhesion molecule 1)
- ICAM3 (intercellular adhesion molecule 3)
- IGH (immunoglobulin heavy locus)
- JCHAIN (joining chain of multimeric IgA and IgM)
- IL2 (interleukin 2)
- IL4 (interleukin 4)
- JAK2 (Janus kinase 2)
- JUNB (JunB proto-oncogene, AP-1 transcription factor subunit)
- BORCS8-MEF2B (BORCS8-MEF2B readthrough)
- MME (membrane metalloendopeptidase)
- NOS1 (nitric oxide synthase 1)
- NOS2 (nitric oxide synthase 2)
- NPAT (nuclear protein, coactivator of histone transcription)
- PAX5 (paired box 5)
- MAPK1 (mitogen-activated protein kinase 1)
- SCT (secretin)
- SGK1 (serum/glucocorticoid regulated kinase 1)
- SOX11 (SRY-box transcription factor 11)
- STAT3 (signal transducer and activator of transcription 3)
- TNFAIP3 (TNF alpha induced protein 3)
- FCGR2C (Fc gamma receptor IIc (gene/pseudogene))
- B3GAT1 (beta-1,3-glucuronyltransferase 1)
- AICDA (activation induced cytidine deaminase)
- MEF2B (myocyte enhancer factor 2B)

UMLS: C1334968
